# estradiol 17-beta-dehydrogenase [NAD(P)+] activity

Organism: Drosophila melanogaster
Source: Gene Ontology annotations
Aspect: molecular function
Evidence codes: EXP inferred from experiment; IBA biological aspect of ancestor; IEA electronic annotation; ISS sequence or structural similarity

Catalysis of the reaction: estradiol-17-beta + NAD(P)+ = estrone + NAD(P)H + H+. The activity can use NAD+ or NADP+ as the acceptor.

Genes annotated directly (3):
- Antdh (Antennal dehydrogenase): enables, IEA; ISS
- scu (scully): enables, EXP PMID:12917011; IEA; IBA
- sro (shroud): enables, IEA

Genes annotated directly: enables, ISS (7):
CG10962, CG3301, CG40485, CG40486, CG8757, CG9150, CG9360

Identifier: GO:0004303
Parent terms: is a steroid dehydrogenase activity, acting on the CH-OH group of donors, NAD or NADP as acceptor
